Disease: status asthmaticus
Species: Mus musculus
Database: Alliance of Genome Resources disease annotations
Description: An acute asthma that is characterized by an acute episode with a progressive severity that is poorly responsive to standard therapeutic measures, regardless of disease severity or phenotypic variant.
Identifier: DOID:9362
Synonyms: Asthmatic Crises; Asthmatic Crisis; Asthmatic Shock; Asthmatic Shocks; asthma with status asthmaticus; severe asthma attack
Parent terms: is a acute asthma
Evidence codes: IEA electronic annotation

Associated genes (3):
- Mpo (myeloperoxidase): marker via orthology, IEA based on MPO (Hsa)
- Il1b (interleukin 1 beta): marker via orthology, IEA based on IL1B (Hsa)
- Il5 (interleukin 5): marker via orthology, IEA based on IL5 (Hsa)
